GO term: molecular_function
Species: Xenopus laevis
Database: Gene Ontology annotations
Description: A molecular process that can be carried out by the action of a single macromolecular machine, usually via direct physical interactions with other molecular entities. Function in this sense denotes an action, or activity, that a gene product (or a complex) performs.
Identifier: GO:0003674
Synonyms: molecular function
Child terms with annotated genes: cytoskeletal motor activity (99); catalytic activity (5793); signal sequence receptor activity (10); structural molecule activity (444); transporter activity (953); binding (7832); electron transfer activity (29); antioxidant activity (53); cargo receptor activity (17); protein folding chaperone (30); translation regulator activity (24); molecular transducer activity (801); molecular adaptor activity (165); molecular function regulator activity (1125); molecular carrier activity (100); transcription regulator activity (1043); general transcription initiation factor activity (8); molecular sequestering activity (6); molecular template activity (1); fusogenic activity (27); ATP-dependent activity (528); protein-containing complex destabilizing activity (9); pore-forming activity (2); translation factor activity (73)
Aspect: molecular function
Further genes annotated only to more specific terms: 13111
Evidence codes: ND no data

Genes annotated directly: enables, ND (5):
lmo3.S, ndrg2.S, ndrg3.S, ndrg4.L, ndrg4.S
